# MP:0005093 decreased B cell proliferation

Organism: Mus musculus
Source: Enrichr library MGI Mammalian Phenotype 2017
Set type: genes associated with a phenotype

Genes (70):
- Ptprc (protein tyrosine phosphatase receptor type C)
- Irak4 (interleukin-1 receptor-associated kinase 4)
- Sh3bp2 (SH3-domain binding protein 2)
- Cd19 (CD19 antigen)
- Ppm1d (protein phosphatase 1D magnesium-dependent, delta isoform)
- Ly96 (lymphocyte antigen 96)
- Cd81 (CD81 antigen)
- Cd80 (CD80 antigen)
- Ighm (immunoglobulin heavy constant mu)
- Pik3r1 (phosphoinositide-3-kinase regulatory subunit 1)
- Traf6 (TNF receptor-associated factor 6)
- Cd74 (CD74 antigen (invariant polypeptide of major histocompatibility complex, class II antigen-associated))
- Ikzf1 (IKAROS family zinc finger 1)
- Cd79a (CD79A antigen (immunoglobulin-associated alpha))
- Mtor (mechanistic target of rapamycin kinase)
- Ly86 (lymphocyte antigen 86)
- Fli1 (Fli1 proto-oncogene, ETS transcription factor)
- Peli1 (pellino 1)
- Dapp1 (dual adaptor for phosphotyrosine and 3-phosphoinositides 1)
- Parp14 (poly (ADP-ribose) polymerase family, member 14)
- Tirap (toll-interleukin 1 receptor (TIR) domain-containing adaptor protein)
- Tlr4 (toll-like receptor 4)
- Arhgef1 (Rho guanine nucleotide exchange factor 1)
- Nfkbia (nuclear factor of kappa light polypeptide gene enhancer in B cells inhibitor, alpha)
- Myd88 (myeloid differentiation primary response gene 88)
- Spib (Spi-B transcription factor (Spi-1/PU.1 related))
- Bcl6 (B cell leukemia/lymphoma 6)
- Relb (Relb proto-oncogene, NFKB subunit)
- Blnk (B cell linker)
- Vav2 (vav guanine nucleotide exchange factor 2)
- Pik3cd (phosphatidylinositol-4,5-bisphosphate 3-kinase catalytic subunit delta)
- Id3 (inhibitor of DNA binding 3)
- Stat6 (signal transducer and activator of transcription 6)
- Hrh1 (histamine receptor H1)
- Ptprcap (protein tyrosine phosphatase receptor type C polypeptide-associated protein)
- Plcg2 (phospholipase C, gamma 2)
- Sppl2a (signal peptide peptidase like 2A)
- Cd79b (CD79B antigen)
- Btk (Bruton agammaglobulinemia tyrosine kinase)
- Bcl2 (B cell leukemia/lymphoma 2)
- Irf2 (interferon regulatory factor 2)
- Prkdc (protein kinase, DNA activated, catalytic polypeptide)
- Pnp (purine-nucleoside phosphorylase)
- Cd59a (CD59a antigen)
- Cd22 (CD22 antigen)
- Nfkb2 (nuclear factor of kappa light polypeptide gene enhancer in B cells 2, p49/p100)
- Ccnd3 (cyclin D3)
- Rel (Rel proto-oncogene, NFKB subunit)
- Tlr9 (toll-like receptor 9)
- Zeb1 (zinc finger E-box binding homeobox 1)
- Rela (Rela proto-oncogene, NFKB subunit)
- Lyn (Lyn proto-oncogene, Src family tyrosine kinase)
- Ets1 (Ets proto-oncogene 1, transcription factor)
- Pou2af1 (POU domain, class 2, associating factor 1)
- Sema4d (sema domain, immunoglobulin domain (Ig), transmembrane domain (TM) and short cytoplasmic domain, (semaphorin) 4D)
- Bcl10 (B cell leukemia/lymphoma 10)
- Arhgef6 (Rac/Cdc42 guanine nucleotide exchange factor 6)
- Vav1 (vav guanine nucleotide exchange factor 1)
- Il5ra (interleukin 5 receptor, alpha)
- Clec4d (C-type lectin domain family 4, member d)
- Rras2 (RAS oncogene related 2)
- Smad7 (SMAD family member 7)
- Prkcb (protein kinase C, beta)
- Mark2 (MAP/microtubule affinity regulating kinase 2)
- Irf4 (interferon regulatory factor 4)
- Nfkb1 (nuclear factor of kappa light polypeptide gene enhancer in B cells 1, p105)
- Ercc1 (excision repair cross-complementing rodent repair deficiency, complementation group 1)
- Tnfrsf13c (tumor necrosis factor receptor superfamily, member 13c)
- Ube2n (ubiquitin-conjugating enzyme E2N)
- Bcl3 (B cell leukemia/lymphoma 3)
